# polyps

Organism: Homo sapiens
Source: Harmonizome dataset GeneRIF Biological Term Annotations
Set type: biological term
Association: gene-biological term associations from literature-supported statements describing functions of genes
Measurement: association by literature curation

Discrete abnormal tissue masses that protrude into the lumen of the DIGESTIVE TRACT or the RESPIRATORY TRACT. Polyps can be spheroidal, hemispheroidal, or irregular mound-shaped structures attached to the MUCOUS MEMBRANE of the lumen wall either by a stalk, pedunculus, or by a broad base.. A usually exophytic mass attached to the underlying tissue by a broad base or a thin stalk. Polyps can be neoplastic or non-neoplastic. Neoplastic polyps usually represent proliferations of the epithelium, and are commonly seen in the gastrointestinal tract. Polyps of the gastrointestinal tract are often called adenomas, are associated with dysplasia, and may eventually transform into carcinomas. Non-neoplastic polyps may be inflammatory, degenerative, or the result of malformations. -- 2004|A usually exophytic mass attached to the underlying tissue by a broad base or a thin stalk. Polyps can be neoplastic or non-neoplastic. Neoplastic polyps usually represent proliferations of the epithelium, and are commonly seen in the gastrointestinal tract. Polyps of the gastrointestinal tract are often called adenomas, are associated with dysplasia, and may eventually transform into carcinomas. Non-neoplastic polyps may be inflammatory, degenerative, or the result of malformations. (Experimental Factor Ontology, EFO_0000662)

Genes (236):
HPSE, RNASE3, CDH1, SLC26A4, MYC, AHR, MMP9, CCL23, DEFB4A, CLEC7A, MUC5AC, RETN, PTGS2, HLA-G, NES, INS, NOS3, TNFSF13B, GSTP1, PDE4D, ALOX5, CCL17, SFTPA1, MSH2, TLR9,
KRT7, TGFB1, BSG, AQP5, SOCS2, PON1, MTHFR, IL19, ESR1, CCNE1, MIR181B2, PTGS1, ITLN1, MAPK3, ADIPOQ, PRKCA, SOCS3, CDKN1A, SFTPD, SOX2, FOXP3, FOS, LCT, IL33, NOS2,
CEACAM1, CYSLTR1, CLDN18, FASLG, MMP7, EGFR, BRAF, IL6R, MUC4, NOD1, PEBP1, CHIT1, CFTR, SFTPB, EPHX1, TRPM7, RAD51, RUNX2, MCAM, TP73, SFTPC, VIM, BIRC5, IGHE, BMI1,
ADAM33, TFF3, KRAS, IGFBP1, ABI1, CIITA, MAPK1, PTGDR, IGFBP3, IL17A, LEP, STK11, IFNG, LGALS1, COL26A1, FOXJ1, TP53, PCSK1, NOS1, WNT5A, SCGB2A2, MYOG, CCL26, CA9, IGFBP7,
IGF1, IL5, MIR181B1, IGF1R, CD69, CYP19A1, TSLP, PRG2, GSTM1, ABCB1, CCL24, HIF1A, CLCN2, AQP1, TNFAIP3, VCAM1, IPO13, NR3C1, POPDC1, S100A9, PDGFRA, NOD2, GDF15, GSTT1, ETS1,
GAST, PLAU, MUC1, SRPX, ANXA1, GSK3B, ARSA, MIR21, S100A8, MKI67, VEGFA, SMAD4, HOTAIR, CRLF2, CDX1, STAT6, IL6, CTNNB1, TLR4, IL18, PMS2, IL4, CD34, TLR2, CDKN2B,
MUC6, TMPRSS15, TFF1, SELE, OGG1, CCP110, F13A1, BCL2, OLFM4, BAX, TIMP1, GH1, ANG, FAS, APOM, PGR, HGF, CSF2, TNF, PAEP, CHIA, VEGFD, GREM1, KIT, CTSE,
LTF, CXCL8, KRT20, RELA, IL17RA, HRAS, MMP1, BMPR1A, SERPINE1, S100A7, ADM, TBX21, VIPR2, POSTN, BPIFA1, IL1B, PTEN, GPR183, ILK, APC, GHR, ERBB2, RUNX3, GSK3A, PSCA,
IFITM1, MSH3, LCN2, STAT3, CAMP, MUTYH, RORC, TERT, NFKB1, TGFBR2, MIR192, MIR145, CLCN3, CCL11, MLH1, SCNN1A, CCL2, MMP2, IL17B, GATA3, SCGB2A1, MUC2, IL22RA1, MIR320A, SOCS1,
NLRP3, ICAM1, TGFBR1, ELANE, CXCL1, UBE3C, PLAUR, PTGER4, ITGB1, DCN, SFRP1
